Organism: Homo sapiens
Source: MSigDB 2026.2.Hs, GO biological process

Members (19):
ABCA2, B4GALT5, B4GALT6, CADM4, CFH, CLU, CNTN1, CNTNAP1, FA2H, GPM6B, HES5, MAG, MIOS, MIR26A1, MYRF, PLP1, PTEN, SOX10, TENM4

Gene set: GOBP_AXON_ENSHEATHMENT_IN_CENTRAL_NERVOUS_SYSTEM
axon ensheathment in central nervous system
Exact source: GO:0032291
